microRNA set: hsa04110 Cell cycle
Species: Homo sapiens
Database: miEAA, miRWalk Pathways mature

microRNAs (248):
hsa-let-7a-5p hsa-let-7b hsa-let-7b-5p hsa-let-7c hsa-let-7c-5p hsa-let-7d-5p hsa-let-7e hsa-let-7e-5p hsa-let-7f-5p hsa-let-7g-5p hsa-let-7i-5p hsa-miR-1-3p hsa-miR-100-5p hsa-miR-101-3p hsa-miR-101-5p hsa-miR-103a-3p hsa-miR-106a-5p hsa-miR-106b-5p hsa-miR-107 hsa-miR-10a-5p hsa-miR-10b-5p hsa-miR-1180-3p hsa-miR-122-5p hsa-miR-1226-3p hsa-miR-1227-3p
hsa-miR-1229-3p hsa-miR-124-3p hsa-miR-125a-5p hsa-miR-125b-5p hsa-miR-126-3p hsa-miR-1260b hsa-miR-128-3p hsa-miR-1285-3p hsa-miR-129-5p hsa-miR-1296-5p hsa-miR-1301-3p hsa-miR-1303 hsa-miR-130a-3p hsa-miR-130b-3p hsa-miR-130b-5p hsa-miR-132-3p hsa-miR-132-5p hsa-miR-135a-5p hsa-miR-137-3p hsa-miR-138-5p hsa-miR-140-5p hsa-miR-141-3p hsa-miR-142-3p hsa-miR-143-3p hsa-miR-145-5p
hsa-miR-146a-5p hsa-miR-146b-5p hsa-miR-148a-3p hsa-miR-149-3p hsa-miR-149-5p hsa-miR-150-5p hsa-miR-151a-3p hsa-miR-151a-5p hsa-miR-155-5p hsa-miR-15a-5p hsa-miR-15b-5p hsa-miR-16-1-3p hsa-miR-16-5p hsa-miR-17-5p hsa-miR-181a-5p hsa-miR-181b-5p hsa-miR-181d-5p hsa-miR-182-5p hsa-miR-183-5p hsa-miR-185-5p hsa-miR-186-5p hsa-miR-187-3p hsa-miR-188-5p hsa-miR-18a-3p hsa-miR-18a-5p
hsa-miR-18b-5p hsa-miR-190a-5p hsa-miR-191-5p hsa-miR-1910-5p hsa-miR-1914-5p hsa-miR-192-5p hsa-miR-193b-3p hsa-miR-194-5p hsa-miR-195-5p hsa-miR-196a-5p hsa-miR-196b-5p hsa-miR-197-3p hsa-miR-199a-5p hsa-miR-19a-3p hsa-miR-19b-1-5p hsa-miR-19b-3p hsa-miR-200a-3p hsa-miR-200b-3p hsa-miR-200c-3p hsa-miR-203a-3p hsa-miR-204-5p hsa-miR-205-5p hsa-miR-206 hsa-miR-208a-3p hsa-miR-208b-3p
hsa-miR-20a-5p hsa-miR-20b-5p hsa-miR-21-5p hsa-miR-210-3p hsa-miR-212-3p hsa-miR-214-3p hsa-miR-215-5p hsa-miR-218-5p hsa-miR-22-3p hsa-miR-221-3p hsa-miR-222-3p hsa-miR-223-3p hsa-miR-224-5p hsa-miR-23b-3p hsa-miR-24-3p hsa-miR-25-3p hsa-miR-26a-5p hsa-miR-26b-3p hsa-miR-26b-5p hsa-miR-27a-3p hsa-miR-27b-3p hsa-miR-28-5p hsa-miR-296-3p hsa-miR-296-5p hsa-miR-298
hsa-miR-299-5p hsa-miR-29a-3p hsa-miR-29b-3p hsa-miR-29c-3p hsa-miR-301a-3p hsa-miR-302a-3p hsa-miR-302b-3p hsa-miR-302c-3p hsa-miR-302d-3p hsa-miR-30a-3p hsa-miR-30a-5p hsa-miR-30b-5p hsa-miR-30c-5p hsa-miR-30d-5p hsa-miR-30e-3p hsa-miR-31-3p hsa-miR-31-5p hsa-miR-3144-3p hsa-miR-32-5p hsa-miR-320a-3p hsa-miR-320b hsa-miR-324-3p hsa-miR-324-5p hsa-miR-328-3p hsa-miR-330-3p
hsa-miR-331-3p hsa-miR-335-5p hsa-miR-338-3p hsa-miR-339-5p hsa-miR-33a-5p hsa-miR-340-3p hsa-miR-340-5p hsa-miR-342-3p hsa-miR-342-5p hsa-miR-345-5p hsa-miR-34a-5p hsa-miR-34b-3p hsa-miR-34b-5p hsa-miR-34c-5p hsa-miR-361-3p hsa-miR-361-5p hsa-miR-362-3p hsa-miR-363-3p hsa-miR-365a-3p hsa-miR-372-3p hsa-miR-374a-5p hsa-miR-374b-5p hsa-miR-375-3p hsa-miR-376a-3p hsa-miR-376a-5p
hsa-miR-378a-3p hsa-miR-378a-5p hsa-miR-380-5p hsa-miR-3929 hsa-miR-421 hsa-miR-423-3p hsa-miR-423-5p hsa-miR-424-5p hsa-miR-425-5p hsa-miR-429 hsa-miR-449a hsa-miR-449b-5p hsa-miR-449c-5p hsa-miR-450a-1-3p hsa-miR-451a hsa-miR-454-3p hsa-miR-455-3p hsa-miR-483-3p hsa-miR-484 hsa-miR-485-5p hsa-miR-500a-5p hsa-miR-501-3p hsa-miR-501-5p hsa-miR-503-5p hsa-miR-504-5p
hsa-miR-505-3p hsa-miR-505-5p hsa-miR-515-3p hsa-miR-519a-3p hsa-miR-519b-3p hsa-miR-519c-3p hsa-miR-519d-3p hsa-miR-519e-3p hsa-miR-520a-3p hsa-miR-520b-3p hsa-miR-520h hsa-miR-572 hsa-miR-590-3p hsa-miR-605-5p hsa-miR-608 hsa-miR-612 hsa-miR-615-3p hsa-miR-628-3p hsa-miR-633 hsa-miR-639 hsa-miR-652-3p hsa-miR-654-3p hsa-miR-657 hsa-miR-663a hsa-miR-671-5p
hsa-miR-675-5p hsa-miR-7-5p hsa-miR-744-3p hsa-miR-744-5p hsa-miR-766-3p hsa-miR-769-5p hsa-miR-874-3p hsa-miR-877-3p hsa-miR-877-5p hsa-miR-885-5p hsa-miR-9-5p hsa-miR-92a-1-5p hsa-miR-92a-3p hsa-miR-92b-3p hsa-miR-93-3p hsa-miR-93-5p hsa-miR-935 hsa-miR-941 hsa-miR-942-5p hsa-miR-96-5p hsa-miR-98-5p hsa-miR-99a-5p hsa-miR-99b-5p
